# PMC9279158-41588 2022 1100 MOESM3 ESM.xlsx-Supplementary Table 4-Tian KRAS Mut UP

Organism: Homo sapiens
Source: Enrichr library Rummagene signatures
Set type: gene sets mined from supplementary tables of open-access papers
Resource: https://rummagene.com/

Labelled up (34):
- L1TD1 (LINE1 type transposase domain containing 1)
- CARD6 (caspase recruitment domain family member 6)
- PTPN13 (protein tyrosine phosphatase non-receptor type 13)
- CA12 (carbonic anhydrase 12)
- TNIK (TRAF2 and NCK interacting kinase)
- DUSP6 (dual specificity phosphatase 6)
- KLK10 (kallikrein related peptidase 10)
- ARSJ (arylsulfatase family member J)
- RNASE1 (ribonuclease A family member 1, pancreatic)
- BMP4 (bone morphogenetic protein 4)
- DKK1 (dickkopf Wnt signaling pathway inhibitor 1)
- HOXB6 (homeobox B6)
- HOXB5 (homeobox B5)
- SLITRK6 (SLIT and NTRK like family member 6)
- TLR4 (toll like receptor 4)
- SLC7A11 (solute carrier family 7 member 11)
- SLCO1B3 (solute carrier organic anion transporter family member 1B3)
- ATP1B1 (ATPase Na+/K+ transporting subunit beta 1)
- FAM169A (family with sequence similarity 169 member A)
- HOXB8 (homeobox B8)
- SPATA18 (spermatogenesis associated 18)
- PHLDA1 (pleckstrin homology like domain family A member 1)
- TNS4 (tensin 4)
- TMEM71 (transmembrane protein 71)
- IL33 (interleukin 33)
- KLK11 (kallikrein related peptidase 11)
- SLCO1B7 (solute carrier organic anion transporter family member 1B7 (putative))
- SLCO1B1 (solute carrier organic anion transporter family member 1B1)
- RHOBTB3 (Rho related BTB domain containing 3)
- BCL2L14 (BCL2 like 14)
- CACNA1C (calcium voltage-gated channel subunit alpha1 C)
- LEMD1 (LEM domain containing 1)
- LYZ (lysozyme)
- SERPINB5 (serpin family B member 5)

Study: PMC9279158
